Transcription factor: ZFHX3 (zinc finger homeobox 3)
Species: Homo sapiens
Database: ChEA3 tissue library, upper GI
Content: genes co-expressed with the factor in samples of this tissue

Co-expressed genes (300):
SP8, SKOR2, FCGBP, STUM, ATP2A3, NRSN1, GPT, REPS2, ANKRD30BL, RP11-795J1.2, OMP, PVRIG2P, PIGR, RP11-95J11.1, FKBP1AP2, NPY4R, DDI1, TYRO3P, DADB-127H9.10, HIRAP1, RP11-613E4.4, GSG1L, ANO7, PRB1, FAM47A,
RBMXL3, AC017028.1, RP11-697N18.2, RPS3P2, SDHDP2, CES3, MUC2, KCNA6, RP11-434H6.2, RP11-47A17.2, RP11-578F21.6, GAL3ST2, NXPE1, URAD, RXFP4, ZNF965P, SRD5A3P1, TMEM72, FOXE3, SLC6A7, DUSP8P2, SOWAHA, SPMAP2L, AC024060.1, ELOA2,
NXPE4, RP11-451H23.1, CDC42EP3P1, RP11-314N13.10, RP11-382N13.3, BCRP8, AC104073.1, ARHGEF10L, RP11-241M13.2, DISP2, MTCO3P9, ALG1L8P, CCDC92B, PCDH8P1, CHAT, ZNF511-PRAP1, TRBV29OR9-2, RP11-823P9.3, RP11-172C16.4, WNK2, UGT1A13P, KB-1247B1.1, CTC-344H19.6, NEU4, CHCHD4P4,
RP11-15J10.9, H3-4, RP5-998G20.1, PCK1, RP11-77K12.1, RP11-43P8.2, RP11-148O7.2, DGKQ, KIR3DS1, RP11-172C16.5, MYL6BP1, ATOH1, TMEM238, OAZ2, RP5-1061H20.3, AC129492.1, RP11-212F11.1, CEACAM16, RP11-7G12.2, LGALS4, AMN, RP11-328P23.3, YR211F11.2, GRIN1, PROB1,
SPACA4, RP11-497H16.5, ANGPTL8, ITIH3, AC092384.1, AC005838.2, AGGF1P6, RP11-208G20.3, AC018867.1, PHGR1, RP11-560G2.2, CDX1, CDX2, SLC32A1, AC096649.1, RP11-62C3.10, YTHDF1P1, ZZEF1, PLLP, CTB-25J19.1, RP11-255H23.5, GP9, CDSN, MYO1D, DGKZP1,
AJM1, AIFM3, PHB1P5, RP11-349G13.3, RETNLB, CTD-3222D19.2, WFDC6, CTAGE14P, EPS8L3, HTATSF1P2, MYO7B, HAND1, RP11-98J23.1, KCNJ9, ABCG8, RP11-440E5.1, RNF113B, LLGL2, RP11-407N17.2, RP11-346C16.2, RP11-343B22.2, MYO9B, UGT1A9, CTC-398G3.6, OR2A13P,
RP11-641C17.1, ACSS2, CA7, DTX2P1, MYH14, LDHD, SLC25A6P3, RP4-659I19.1, RP11-443P15.2, PRELID1P3, ABR, RP4-800G7.3, HOXA11, PKD1P1, RP11-1007J8.1, MS4A12, RP11-141C7.3, ABCC3, PTGDR, NOVA2, KLK15, CAPN15, RP11-73M18.11, FOXD2, GAK,
CDHR1, RP11-478C6.1, USP35, H2AZP6, NOTCH1, LEFTY1, TPM3P7, RP11-12J10.3, ERN2, C17orf100, GULOP, PPP2R2DP1, AC114812.5, MST1R, CHAD, SLC9A2, TNRC18, SHROOM3, SBF1P1, NRARP, EPPK1, CTC-507E2.2, SNRNP70, EIF4HP2, CTD-2547E10.3,
KCNV2, TRPM4, CCNJP2, HMGA1P2, UBE2FP1, CC2D1A, TUBAL3, IKBKGP1, RP11-354B3.1, LA16C-360H6.2, ZIC3, RP11-780M14.1, POU3F3, RP11-379K17.9, AC009299.5, ENTPD8, SACK1E, RPL35AP30, RP11-424M22.1, ZAP70, RAB19, NRBF2P5, RP11-181D18.4, PADI2, SH3GL1P2,
AGGF1P2, THEM6, GOLGA2, RP11-379I19.2, BICDL2, TEP1, RP11-476C8.2, MAB21L2, IL17RE, RP11-731D1.1, RP5-1041C10.3, LETM1P2, CYP2C58P, RP5-1166A24.1, RP11-5A19.5, HOXC12, GABRR2, ZBTB7A, HS3ST4, GUSBP8, ARHGEF16, TFAP2E, SIPA1L3, ZNRF2, HNRNPUL2-BSCL2,
RP11-678G14.5, PPEF2, BTF3P12, RP11-357K9.2, MAPK9, HSD11B2, TRAJ33, NEURL1, CCDC87, RP11-160A9.3, RP11-807H22.6, FEZF2, ITGB7, RP11-666F17.2, CABIN1, CTD-2012J19.1, ITPKA, ATF4P3, TNFRSF14, CEP170B, AC109631.1, CRACR2B, VPS51, MROH1, LONRF3,
DUX4L9, CFD, ACADS, PSMD10P1, HINT2P1, RP11-573M3.3, SPATA13, MARK2P8, RP11-169D4.4, BUB1P1, ADCY6, AC019206.1, MPST, KRT18P31, TRAPPC10, WFDC13, RP11-110J1.2, RP11-861L17.2, SPIRE2, MUC4, ESRRA, SDHAP2, MICAL3, NXPE2, PCNAP1
